# G2/M transition pathway

Organism: Homo sapiens
Source: Rat Genome Database Pathway Ontology annotations
Evidence codes: IEA electronic annotation

The series of events underlying the transition from the G2 phase into mitosis.

Genes annotated directly (2):
- CCNB1 (cyclin B1): IEA
- CDK1 (cyclin dependent kinase 1): IEA

Identifier: PW:0000091
Parent terms: part of cell cycle pathway, mitotic
